Organism: Homo sapiens
Source: ChEA3 tissue library, other lower GI
Content: genes co-expressed with the factor in samples of this tissue

Co-expressed genes (300):
ATP2C1, MTMR10, UBN2, RC3H2, USP45, MFN1, NUDT13, KATNBL1, AGO4, KLF8, ZNF621, MTR, ALG13, EPS15, NAALAD2, RNF152, AP1G1, TEX35, FHIP2A, NPEPPS, FNTA, RANBP2, SLC35A5, RBL2, OGA,
ATXN7, ZBTB1, WDR19, CEP95, RSPRY1, SLC2A3P2, ANKRD10, DELEC1, RORA, KLHL2, MTCYBP14, MON2, ZNF75D, REV3L, ZBTB10, GCSAML, CTD-2062A1.2, B3GNT2, RAB11FIP1P1, GGNBP1, KCNG3, GNPTAB, LONRF1, HSPE1P26, CLK4,
PAPOLA, CEP44, PLCL1, ATOSA, AC024560.3, GPCPD1, ZNF655, HMGCR, MINDY3, ZNF441, TCF12, HTRA4, SERINC5, SACM1L, CAPRIN1, SPATA31G1, SHC4, NCOA3, ARHGEF12, RP11-474D14.2, FZD6, PIK3C3, DDX5, HIPK3, MYSM1,
ASB4, RASA1, KRR1P1, CAPZA2, RNASEL, KANSL1L, RP11-192M23.1, ZPBP2, RUFY3, MTMR7, CYB5R4, USP47, CDH12P2, TECRL, RP11-407P18.1, NAPG, RP1-224A6.8, INPP4B, ANKRD61, ZFAND5, ANGEL2, TMEM165, MAP4K3, ZNF37BP, DMTF1,
ARHGAP21, CBLB, TRAPPC3L, BROX, PCMTD1, TENT2, NFAT5, COG3, SLF2, PPM1B, IVNS1ABP, HBP1, SLC22A3, FBXL3, ZNF41, ATL3, SF3B1, HELZ, ARRDC3, CBR4, AKAP19, RP11-437B10.1, RUFY2, PAN3, MARCHF7,
PGBD2, RAPH1, TLR3, IL1R1, ZNF514, ZMYM2, ZNF224, TSSK4, ZFP28, RP1-315G1.1, PIGN, ZNF782, DPY19L2P1, WWP1, ZC3H7A, CNOT8, EFCAB13, IDE, NT5C2, OSBPL3, XAF1, KLRC1, NAA11, DDI2, ACSS3,
CLOCK, RP11-316K19.3, ZBTB11, AVPR1A, KLHL9, TBC1D15, ARHGAP20, SNX14, SOAT1, AACSP1, VPS13C, CHUK, WDR35, ZNF841, LARP4, PTPN12, VNN3P, MCCC2, TMEM181, NCK1, BTBD1, RPS6KC1, TP53INP1, KCNV1, FCHO2,
RESF1, FBXL5, ZFYVE16, FBXO38, N4BP2L2, RP11-749H20.3, FAN1, ZBTB20, TASOR, IKZF5, TDRD6, RASA2, ZNF248, KDM7A, IGIP, CAPN7, KLHL12, RALGAPB, RHOU, GABRP, TRAPPC6B, ITCH, SPAG9, TCP11L2, STXBP3,
BTBD3, TRIM33, TXNIP, PDGFRA, EXOC8, PLEKHA8, OXSR1, OSGIN2, MAP3K2, CERT1, RXFP1, PHF11, SCGB2B2, B4GALNT2, PRMT3, DDX3X, USPL1, LTN1, AC006946.12, SMC6, WDSUB1, ATR, PAQR3, PIK3R1, PDCD6IP,
ATXN1, ZNF217, RELCH, AL596220.1, RP5-1042K10.12, IBTK, KRT17P7, ZNF700, TPP2, RGPD6, NRBF2P5, SLC9D1, PFN1P2, DYNC2LI1, WDFY3, YTHDC2, BNIP2, AFF4, LECT2, CRYZP1, C2CD5, STK3, DIS3, POTEC, NUFIP2,
CH17-258A22.4, PDE6C, RNF138, CHD1, RCBTB1, TBC1D4, KATNAL1, VPS54, SLC33A1, MKLN1, BNIP3P10, TRIM23, OSBPL9, TUT7, TCAIM, XBP1P1, FNBP4, USP9X, RCOR3, PCF11, IQCF3, ALG10B, AC000367.1, MOB1B, WDR26,
AASS, TLR4, ZNF350, GNAI1, TAS2R14, CHIC1, CPN2, ADAM10, MAPK8, SOX5, ZNF37A, TPRXL, RP11-507K12.1, OR11A1, CCDC83, SAMD3, SLK, SCFD1, CTBS, SIRT1, FBXO28, HACE1, AC007000.10, ARFGEF1, NECTIN4-AS1

Transcription factor: ARNTL (basic helix-loop-helix ARNT like 1)
